GO term: volume-sensitive chloride channel activity
Species: Sus scrofa
Database: Gene Ontology annotations
Description: Enables the transmembrane transfer of a chloride ion by a volume-sensitive channel. A volume-sensitive channel is a channel that responds to changes in the volume of a cell.
Identifier: GO:0072320
Parent terms: is a volume-sensitive anion channel activity; is a chloride channel activity
Aspect: molecular function
Evidence codes: IBA biological aspect of ancestor; IEA electronic annotation

Genes annotated directly (4):
- CLCN3 (chloride voltage-gated channel 3): enables, IEA
- TTYH1 (tweety family member 1): enables, IBA
- TTYH2 (tweety family member 2): enables, IBA; IEA
- TTYH3 (tweety family member 3): enables, IBA; IEA
